Disease: chronic obstructive pulmonary disease
Species: Homo sapiens
Database: Rat Genome Database disease ontology annotations
Description: An obstructive lung disease that is a chronic and progressive disorder of small airways in the lungs and that is characterized by irreversible airflow obstruction, typically identified by reductions in quantitative spirometric indices, induced forced expiratory volume at 1 second (FEV1) and the ratio of FEV1 to forced vital capacity (less than 0.7 is diagnostic of COPD). Lung volume is increased and pulmonary hypertension may occur. The pathologic changes result in the disruption of the airflow in the bronchial airways. Signs and symptoms include shortness of breath, wheezing, productive cough and chest tightness. COPD is a consequence (an end result) of chronic bronchitis, emphysema or both.
Identifier: DOID:3083
Synonyms: Chronic Airflow Obstruction; Chronic Airflow Obstructions; Chronic Obstructive Airway Disease; Chronic Obstructive Lung Disease; COAD; COLD
Parent terms: is a obstructive lung disease
Child terms with annotated genes: Asthma-Chronic Obstructive Pulmonary Disease Overlap Syndrome (2); Chronic Bronchitis (19); pulmonary emphysema (72)
Evidence codes: EXP inferred from experiment; HEP high-throughput expression pattern; IAGP association of genotype and phenotype; IDA direct assay; IEA electronic annotation; IEP expression pattern; IMP mutant phenotype; ISO sequence orthology

Genes annotated directly (228):
- CXCL11: IEP PMID:17925429
- MIR210: disease progression, IEP PMID:27906445; IEP PMID:28745794
- CXCL8: EXP from CTD PMID:15337792
- DEFB1: IAGP PMID:11829455 | susceptibility, IAGP PMID:15569478
- CHRNA7: disease progression, IAGP PMID:25407004
- CHRNA3: IAGP PMID:28474623 | disease progression, IAGP PMID:26751916 | susceptibility, IAGP PMID:22441734; IAGP PMID:23056235; IAGP PMID:23207642; 2 more
- BNIP3: treatment, ISO PMID:25888379
- ERBB3: ISO PMID:17908459
- HLA-DPB1: IAGP PMID:21423603
- EPHX1: EXP from CTD PMID:9288046; IAGP PMID:9288046 | susceptibility, IAGP PMID:18811882
- CXCR2: severity, IEP PMID:12857718
- NTF3 (neurotrophin 3): IEP PMID:15843147
- ELN: EXP from CTD PMID:25106431; IAGP PMID:16081882
- MPO: ISO PMID:19491038 | severity, IEP PMID:10917466
- MMP9 (matrix metallopeptidase 9): EXP from CTD PMID:19299917; IEP PMID:19411568 | severity, IAGP PMID:18619044 | susceptibility, IAGP PMID:20160424 | treatment, ISO PMID:25842729
- FAS: ISO PMID:29208459
- CHRM3: IMP PMID:19281093
- NTRK1: IEP PMID:21429417
- RORA: IAGP PMID:24943193; IEP PMID:31572551
- CASP8: treatment, ISO PMID:28496315
- CLCA1: IAGP PMID:14985398 | severity, IEP PMID:17637221
- CXCL2: EXP from CTD PMID:23099361
- CD28 (CD28 molecule): IEP PMID:18057064; IEP PMID:19220836
- RNASEL: ISO PMID:23913960
- IL16: IEP PMID:20079227
- MMP1: IAGP from ClinVar; IAGP from ClinVar PMID:25741868; ISO PMID:23173262
- PID1: IEP PMID:24737086 | susceptibility, IAGP PMID:24737086
- IL1RN: IEP PMID:19291375 | susceptibility, IAGP PMID:18579366
- ADAM9: IEP PMID:36522710
- GZMB: IEP PMID:20540777
- MCAM: IEP PMID:23649916
- HTR2A: EXP from CTD PMID:22048642 | susceptibility, IAGP PMID:28900078
- SLC6A4: susceptibility, IAGP PMID:20981038
- CD40: severity, IEP PMID:20699612
- CCR5: IEP PMID:19229703
- MIR218-2: EXP from CTD PMID:28864214
- CCR3: IEP PMID:19017998
- ADRB2: IAGP PMID:18789663; IAGP PMID:20525719; IDA PMID:20211002; 1 more | disease progression, IEP PMID:19080468 | severity, IAGP PMID:18667995; IAGP PMID:19747908
- TP53: EXP from CTD PMID:17274270
- GRIN2B: susceptibility, IAGP PMID:28900078
- LRRC32: IEP PMID:35780120
- CYBA: susceptibility, IAGP PMID:19567155; IAGP PMID:20080081
- SFTPB: IAGP PMID:15817713 | severity, IAGP PMID:18550614 | susceptibility, IAGP PMID:11589345; IAGP PMID:15315329
- CST3: IEP PMID:27994288
- TNFRSF8: EXP from CTD PMID:29984229
- KLF5: EXP from CTD PMID:30639269
- RELA: ISO PMID:34331613
- SERPINE2: susceptibility, IAGP PMID:16358219; IAGP PMID:17446335; IAGP PMID:19949669; 2 more
- IL13: susceptibility, IAGP PMID:15308043; IAGP PMID:19796199; IAGP PMID:19995275
- FOXO3: EXP from CTD PMID:23099361
- CTSS: IEP PMID:27994288 | susceptibility, IAGP PMID:29976774
- GSR: IAGP PMID:30641209
- TNFSF8: EXP from CTD PMID:29984229
- GSTM1: IEP PMID:16919984 | resistance, IAGP PMID:15038404 | susceptibility, IAGP PMID:19664521
- ADAM33: IAGP PMID:19284602 | susceptibility, IAGP PMID:20003279
- MIF: EXP from CTD PMID:26752192
- NOD1 (nucleotide binding oligomerization domain containing 1): severity, IEP PMID:28536249
- IL27: IAGP PMID:18554158
- NQO1: susceptibility, IAGP PMID:19705749 | treatment, ISO PMID:28790194
- CYP27B1: susceptibility, IAGP PMID:39583968
- TLR4: IEP PMID:19080469; IEP PMID:28536249 | susceptibility, IAGP PMID:20169003
- NAT2: susceptibility, IAGP PMID:12884528; IAGP PMID:17442289
- GSTCD: IAGP PMID:21965014; IEP PMID:37609638
- C3: IEP PMID:17975205
- TIMP1: treatment, ISO PMID:25842729
- HMOX1 (heme oxygenase 1): EXP from CTD; IAGP from OMIM; IAGP from ClinVar PMID:21088618; 2 more | severity, IAGP PMID:17254481 | susceptibility, IAGP PMID:17203192 | treatment, ISO PMID:20705587
- HP: IEP PMID:21471098
- BCL2L1: IEP PMID:22686245
- MAP2K4: severity, IEP PMID:20699612
- IL17A: IEP PMID:19604272; IEP PMID:21477350; IEP PMID:25844618; 1 more | treatment, ISO PMID:38048893
- CTLA4 (cytotoxic T-lymphocyte associated protein 4): IEP PMID:21129004 | susceptibility, IAGP PMID:20732370
- IL18: IEP PMID:19208460; IEP PMID:20026745
- GSTT1: IAGP PMID:19664521 | susceptibility, IAGP PMID:20402821
- ANG: IEP PMID:21916917
- CD86: severity, IEP PMID:19729666 | susceptibility, IAGP PMID:20732370
- ADORA2A: ISO PMID:16339780
- IL12RB2: susceptibility, IAGP PMID:35923356
- CHRNA5: IAGP PMID:28474623 | susceptibility, IAGP PMID:29993116; IAGP PMID:33419953
- TNNT2: EXP from CTD PMID:18068611
- MUC1: IEP PMID:21474912
- TRPA1: severity, IAGP PMID:33567636
- IL33R (interleukin 33 receptor): IEP PMID:19927353; ISO PMID:30952808
- HBA1: HEP PMID:39480635
- FTO: disease progression, IAGP PMID:27118560
- SOD3 (superoxide dismutase 3): EXP from CTD PMID:16399992 | susceptibility, IAGP PMID:16399992
- CASP3: treatment, ISO PMID:28496315
- F2: severity, IEP PMID:21660493
- MUC5AC: IEP PMID:17637221; IEP PMID:19723147 | treatment, ISO PMID:22282955
- HBB: HEP PMID:39480635; IEP PMID:20836851
- EEFSEC: EXP from CTD PMID:28166215
- CYP1A2: EXP from CTD PMID:20797314 | susceptibility, IAGP PMID:20080081
- GZMA (granzyme A): IEP PMID:20047264
- IL13RA1: IAGP PMID:19796199
- SFTPD: EXP from CTD PMID:28166215; IAGP PMID:19797132; IDA PMID:18310480 | severity, IEP PMID:20075511 | susceptibility, IAGP PMID:20448057
- NFE2L2 (NFE2 like bZIP transcription factor 2): IAGP PMID:30641209; ISO PMID:22737924
- IL5RA: IEP PMID:15286446
- TNS1: IAGP PMID:21965014; IEP PMID:31831813
- MUC5B: IEP PMID:18776153
- CAT: IEP PMID:20080081
- CCL5: IEP PMID:19703829
- MAPT: IAGP PMID:29335020
- LEPR: IEP PMID:19196818 | disease progression, IAGP PMID:19196818
- HIF1A: EXP from CTD PMID:26752192
- SLPI: treatment, ISO PMID:18375249
- GSTP1: IAGP PMID:17532303; IEP PMID:16919984 | susceptibility, IAGP PMID:20467983
- SERPINA3: IAGP from ClinVar PMID:1351206; IAGP from ClinVar PMID:25741868; IAGP PMID:8244391; 1 more | susceptibility, IAGP PMID:10849024
- ACE: IMP PMID:20096799 | disease progression, IMP PMID:19493329 | susceptibility, IAGP PMID:20156752
- BDKRB2: IAGP PMID:16600946
- ABCC1: severity, IAGP PMID:20487524; IEP PMID:12930913
- CXCL5: severity, IEP PMID:12857718
- SELP: severity, IEP PMID:20646456
- FAM13A: EXP from CTD PMID:20173748; IAGP from ClinVar; IAGP PMID:22027142 | susceptibility, IAGP PMID:23299987; IAGP PMID:25928290; IAGP PMID:26310313; 1 more
- STAT4: ISO PMID:24321062
- NOS3: EXP from CTD PMID:21843929
- PTGS2 (prostaglandin-endoperoxide synthase 2): IAGP PMID:21655952; IAGP PMID:33545665; IEP PMID:15949313
- CXCL1: EXP from CTD PMID:23099361; IEP PMID:20858153
- FKBP5: treatment, IAGP PMID:31022961
- IL12B: IAGP PMID:19279357
- CRP: EXP from CTD PMID:29329563; IEP PMID:21506665 | severity, IEP PMID:21468168
- EGFR: IEP PMID:16393673; ISO PMID:22732689
- GC: IAGP from ClinVar; IAGP PMID:9517617; IEA from GAD PMID:15118671 | severity, IAGP PMID:24735339; IAGP PMID:32546996 | susceptibility, IAGP PMID:11757623; IAGP PMID:15059409; IAGP PMID:16637263; 5 more
- LCN1: EXP from CTD PMID:28381600
- CSF2 (colony stimulating factor 2): IEP PMID:19213775
- HDAC2: EXP from CTD PMID:15337792; ISO PMID:22732689 | treatment, ISO PMID:24940433
- MTCL1 (microtubule crosslinking factor 1): EXP from CTD PMID:28166215
- TERT: IAGP from ClinVar PMID:25346280
- KDR: IEP PMID:15681497
- HSPA4: IEP PMID:19350847
- CRHR1: treatment, IAGP PMID:19210659
- EDN1: IAGP PMID:20707291; IEP PMID:10445603
- NR3C1: IDA PMID:9926163; IEP PMID:20450542
- CXCR3: IEP PMID:19017998 | disease progression, IEP PMID:19218194
- C5AR1: IEP PMID:19926870
- TNF: EXP from CTD PMID:15337792; IAGP PMID:11179116; IAGP PMID:12537602; 3 more | disease progression, IAGP PMID:20299531
- MAPK8: ISO PMID:34331613 | severity, IEP PMID:20699612
- SLC22A5: treatment, ISO PMID:32707498
- FASLG: ISO PMID:29208459
- PDE4D: susceptibility, IAGP PMID:17016624
- CXCL9: IEP PMID:17925429; IEP PMID:19229703
- CYP2E1: IAGP PMID:17442289
- CCL11: severity, IEP PMID:19925666
- HSPA1A: IAGP from ClinVar; IAGP PMID:30641209
- STING1: ISO PMID:29421524
- CMA1: IEP PMID:18783610
- HHIP (hedgehog interacting protein): IAGP from ClinVar | susceptibility, IAGP PMID:19996190; IAGP PMID:23299987; IAGP PMID:25928290
- MMP14 (matrix metallopeptidase 14): EXP from CTD PMID:19661247
- PON1 (paraoxonase 1): IEP PMID:16380766
- SLC22A4: treatment, ISO PMID:32707498
- ADIPOQ: IEP PMID:21179920 | disease progression, IEP PMID:22207678
- JUN: ISO PMID:34331613
- CYP2R1: susceptibility, IAGP PMID:39583968
- NOS1: severity, IEP PMID:12816735; IEP PMID:19797159
- IL6: EXP from CTD PMID:28864214; IEP PMID:20819268
- SMAD4: treatment, ISO PMID:18375249
- NOD2: severity, IAGP PMID:21943069
- CCL4: IEP PMID:11475557; IEP PMID:17868461
- CHI3L1: IEP PMID:20656949; IEP PMID:31413557
- CCL7: IEP PMID:21327296
- GLCCI1: treatment, IAGP PMID:28186150
- VEGFA: IEP PMID:15681497 | treatment, ISO PMID:20705587
- CD80: IEP PMID:19729666
- PRNP: IAGP PMID:30641209
- DSP: EXP from CTD PMID:28166215
- MBL2 (mannose binding lectin 2): IAGP PMID:20688922; IEP PMID:19411612
- ADCY2: IAGP PMID:22461431
- RTEL1: ameliorates, IAGP PMID:28360516
- IL1B (interleukin 1 beta): severity, IAGP PMID:18579366 | susceptibility, IAGP PMID:15766560
- KEAP1: IAGP PMID:30641209
- IL18BP: IEP PMID:20026745
- SERPINE1: IEP PMID:11929177; ISO PMID:17651644
- IL5: IEP PMID:20858153
- CYP1A1: EXP from CTD PMID:19022366 | severity, IAGP PMID:19507017 | susceptibility, IAGP PMID:20080081
- IREB2: IAGP PMID:22914670; IAGP PMID:25565795; IAGP PMID:28474623; 1 more | susceptibility, IAGP PMID:19800047; IAGP PMID:23299987; IAGP PMID:29872291
- AGER: IAGP from ClinVar; IEP PMID:20133931
- ICAM1: EXP from CTD PMID:29329563; IEP PMID:20395558; ISO PMID:18794286
- TMEM18: disease progression, IAGP PMID:27118560
- CCL2 (C-C motif chemokine ligand 2): IEP PMID:20497022
- LEP (leptin): IEP PMID:20021311; IEP PMID:21367591 | severity, IAGP PMID:20854423
- CDKN1A: EXP from CTD PMID:35303175
- PPARGC1A: IEP PMID:20732852
- SFTPA1: IAGP PMID:19797132; IEP PMID:19367700 | susceptibility, IAGP PMID:11589345
- CFTR: disease progression, IAGP PMID:18652532
- POLR2A: IAGP PMID:24926854
- CD8A: EXP from CTD PMID:17950725
- COL1A1: IEP PMID:15469929
- CDKN2A: EXP from CTD PMID:35303175
- HTR4: IAGP PMID:21965014; IAGP PMID:24286382
- TNFRSF1A: severity, IEP PMID:19643942
- LRP1B: susceptibility, IAGP PMID:28522810
- SERPINA1: EXP from CTD PMID:16278826; IAGP from ClinVar; IAGP from ClinVar PMID:10194472; 11 more
- MAP3K7: ISO PMID:34331613
- HDAC8: severity, IEP PMID:15888697
- FLT1: IEP PMID:15681497
- CHIT1: IDA PMID:26372680; IDA PMID:32184111; IEP PMID:19491341; 2 more
- DDIT3: treatment, ISO PMID:24694971
- TNFRSF1B: severity, IEP PMID:21037022
- NOS2 (nitric oxide synthase 2): EXP from CTD PMID:21843929; IEP PMID:12797490
- SMPD3 (sphingomyelin phosphodiesterase 3): ISO PMID:20448054
- PTGDR2: IEP PMID:31572551
- PLAUR: ISO PMID:17651644
- CCN2: ISO PMID:19659652
- MIR126: IEP PMID:36522710
- ADRB1: IAGP from ClinVar; IMP PMID:11527135
- PLAU: ISO PMID:17651644 | severity, IEP PMID:20624254
- CCL1: severity, IAGP PMID:16864713
- IL17F: IEP PMID:21477350; IEP PMID:25844618 | treatment, ISO PMID:38048893
- IL9: IEP PMID:15303135
- CCL17: IEP PMID:18684970
- GRIK5: susceptibility, IAGP PMID:28900078
- RAPGEF3: EXP from CTD PMID:22363678
- GSDMB: IEP PMID:37462807
- TAB2: ISO PMID:34331613
- CCL8: IEP PMID:20970515
- XRCC5 (X-ray repair cross complementing 5): IAGP PMID:22027142 | susceptibility, IAGP PMID:20463177
- IL33: ISO PMID:30952808
- SFTPC: disease progression, IAGP PMID:18038590
- TRPV4: EXP from CTD PMID:21245013
- CXCL10: IEP PMID:17925429
- TGFB1: EXP from CTD PMID:16365456; IEP PMID:19186046; ISO PMID:18269849 | susceptibility, IAGP PMID:20193474
- CASP12: treatment, ISO PMID:24694971
- PTGER2: IAGP PMID:33545665
- C5 (complement C5): severity, IEP PMID:20500690
- BAMBI: IEP PMID:27549738
- EGR1: IEP PMID:15469929; ISO PMID:20417178
- HYKK: IAGP from ClinVar | susceptibility, IAGP PMID:23299987
- CCL22: IEP PMID:18684970
- FAIM2: ISO PMID:29208459
- F2RL1: IMP PMID:21245013

Genes annotated directly: IAGP from ClinVar (16):
- ARNT2 (aryl hydrocarbon receptor nuclear translocator 2)
- BMAL2 (basic helix-loop-helix ARNT like 2)
- CHRNB4 (cholinergic receptor nicotinic beta 4 subunit)
- CYP11A1 (cytochrome P450 family 11 subfamily A member 1)
- CYP2C8 (cytochrome P450 family 2 subfamily C member 8)
- CYP2C9 (cytochrome P450 family 2 subfamily C member 9)
- CYP2J2 (cytochrome P450 family 2 subfamily J member 2)
- CYP46A1 (cytochrome P450 family 46 subfamily A member 1)
- CYP4B1 (cytochrome P450 family 4 subfamily B member 1)
- HSPA1B (heat shock protein family A (Hsp70) member 1B)
- HSPA1L (heat shock protein family A (Hsp70) member 1 like)
- MGST1 (microsomal glutathione S-transferase 1)
- MGST3 (microsomal glutathione S-transferase 3)
- SCGB1A1 (secretoglobin family 1A member 1)
- TOLLIP (toll interacting protein)
- VDR (vitamin D receptor)

Shown not to apply (16):
- ADAM33 : no association, IAGP PMID:20156753
- ADRB2 : no association, IAGP PMID:19293197
- CHIT1 : no association, IEP PMID:36497025
- CYP1A1 : no association, IAGP PMID:18389617
- DEFB1 : no association, IAGP PMID:16700921
- EPHX1 : no association, IAGP PMID:17564249; IAGP PMID:18614560; IAGP PMID:20932192
- GC : no association, IAGP PMID:19996341
- GSTCD : no association, IAGP PMID:24286382
- GSTP1 : no association, IAGP PMID:17439673
- HSPA4 : no association, IEP PMID:22140545
- IL13 : no association, IAGP PMID:15820084
- IL1B : no association, IAGP PMID:17380888; IAGP PMID:18364273
- IL1RN : no association, IAGP PMID:18364273
- IREB2 : no association, ISO PMID:22027142
- TGFB1 : no association, IAGP PMID:19186046
- TNF : no association, IAGP PMID:15820084

Further genes annotated to more specific terms (37):
ALB ARID1A BLOC1S6 CLPTM1L CSF3 CSMD1 CX3CL1 CXCL3 CXCL6 CYP2A6 EDNRA ELANE FGA FSTL1 FUT8 GCLC GSTM3 IL10 IL15 IL17RA IL21R INS ITGB6 KL MMP12
MMP2 MUS81 NFKBIA NPY PGF PTMA SCNN1B SMO SOX5 SPINK5 TACR1 TLR2
